Organism: Homo sapiens
Source: miEAA, miRBase Seed family mature

microRNAs (1):
- hsa-miR-4495

microRNA set: AUGUAAA
